Relations of Homo sapiens PLOD2 in curated interaction databases, through Pathway Commons

PLOD2 interacts with ACTB (BioGRID) [PMID 35831314]; ADIPOQ (BioGRID) [PMID 33961781]; AHNAK2 (BioGRID) [PMID 35831314]; AP2B1 (BioGRID) [PMID 22863883]; APEX1 (BioGRID) [PMID 28986522]; ARHGAP1 (BioGRID) [PMID 35831314]; ARHGAP24 (BioGRID) [PMID 36168627]; ATG5 (IntAct) [PMID 20562859]; ATP5F1A (BioGRID) [PMID 35831314]; ATP5F1B (BioGRID) [PMID 35831314]; ATXN2L (BioGRID) [PMID 35831314]; BAP1 (BioGRID) [PMID 35446349]; C1QA (BioGRID) [PMID 33961781]; C1QB (BioGRID) [PMID 33961781]; C1QTNF1 (BioGRID) [PMID 33961781]; C1QTNF3 (BioGRID) [PMID 33961781]; C1QTNF9B (BioGRID) [PMID 33961781]; CALR3 (BioGRID) [PMID 34079125]; CALU (BioGRID) [PMID 34079125]; CANX (BioGRID) [PMID 35271311]; CAP1 (BioGRID) [PMID 35831314]; CBL (BioGRID) [PMID 36470425]; CBLN4 (BioGRID) [PMID 33961781]; CCNF (BioGRID) [PMID 36114006]; CCT8 (BioGRID) [PMID 35831314].
PLOD2 interacts with CDC42 (BioGRID) [PMID 31871319]; CFH (BioGRID) [PMID 34943047]; CFTR (IntAct) [PMID 26618866]; CIT (BioGRID) [PMID 31586073]; CKAP5 (BioGRID) [PMID 35831314]; COL10A1 (BioGRID) [PMID 33961781]; COL1A1 (IntAct) [PMID 26848503]; COL21A1 (BioGRID) [PMID 33961781]; COL23A1 (BioGRID) [PMID 33961781]; COL8A2 (BioGRID) [PMID 33961781]; COLEC10 (BioGRID) [PMID 33961781]; COLEC11 (BioGRID) [PMID 33961781]; COLGALT1 (BioGRID) [PMID 26344197]; COLGALT2 (BioGRID) [PMID 33961781]; COLQ (IntAct/BioGRID) [PMID 28514442, 33961781]; CSDE1 (BioGRID) [PMID 22863883]; CTSB (BioGRID) [PMID 35831314]; CUL2 (BioGRID) [PMID 35831314]; CUL4B (BioGRID) [PMID 35831314]; DDB1 (BioGRID) [PMID 35831314]; DIAPH1 (BioGRID) [PMID 35831314]; DLD (BioGRID) [PMID 35831314]; DNAJB11 (BioGRID) [PMID 33957083]; DNAJC3 (BioGRID) [PMID 33957083]; DNPEP (BioGRID) [PMID 22863883].
PLOD2 interacts with DPCD (BioGRID) [PMID 35831314]; EGFR (BioGRID) [PMID 35384245]; EMC1 (BioGRID) [PMID 27342126]; EMC2 (BioGRID) [PMID 27342126]; EPHA10 (IntAct/BioGRID) [PMID 35384245]; EPHA7 (BioGRID) [PMID 33961781]; FAF1 (BioGRID) [PMID 22863883]; FAM20C (BioGRID) [PMID 32149426]; FARSB (BioGRID) [PMID 22863883]; FASN (BioGRID) [PMID 35831314]; FBXO6 (IntAct/BioGRID) [PMID 22268729, 30833792, 32409323]; FCN1 (BioGRID) [PMID 33961781]; FKBP4 (BioGRID) [PMID 35831314]; FLNB (BioGRID) [PMID 35831314]; FLNC (BioGRID) [PMID 35831314]; FOXA1 (IntAct/BioGRID) [PMID 25609649]; GANAB (BioGRID) [PMID 22863883, 35831314]; GARS1 (BioGRID) [PMID 35831314]; GART (BioGRID) [PMID 22863883]; GBA1 (BioGRID) [PMID 35831314]; GCH1 (IntAct/BioGRID) [PMID 30833792]; GGCT (BioGRID) [PMID 35831314]; GMPS (BioGRID) [PMID 35831314]; GPX4 (BioGRID) [PMID 35831314]; HNRNPA1 (BioGRID) [PMID 17643375].
PLOD2 interacts with HNRNPDL (BioGRID) [PMID 35831314]; HNRNPH1 (BioGRID) [PMID 35271311]; HNRNPH2 (IntAct/BioGRID) [PMID 26496610, 33961781]; HNRNPK (BioGRID) [PMID 35831314]; HSPA5 (BioGRID) [PMID 33957083]; HSPH1 (BioGRID) [PMID 22863883]; ILF3 (BioGRID) [PMID 35831314]; INSIG1 (BioGRID) [PMID 32322062]; ITGB1BP2 (IntAct/BioGRID) [PMID 25036637]; JUP (BioGRID) [PMID 22863883]; KARS1 (BioGRID) [PMID 35831314]; LINC01554 (BioGRID) [PMID 30809309]; LMBR1L (BioGRID) [PMID 31073040]; LMNA (BioGRID) [PMID 35831314]; LRRC59 (BioGRID) [PMID 34079125]; MAN1A1 (BioGRID) [PMID 33961781]; MARCKS (BioGRID) [PMID 30942445]; MMGT1 (BioGRID) [PMID 27342126]; MYC (IntAct) [PMID 21150319]; NARS1 (BioGRID) [PMID 22863883]; NCL (BioGRID) [PMID 22863883, 35831314]; NEURL4 (IntAct) [PMID 29426014]; NSUN2 (BioGRID) [PMID 35831314]; NUFIP2 (BioGRID) [PMID 35831314]; NUSAP1 (BioGRID) [PMID 22863883].
PLOD2 interacts with OS9 (BioGRID) [PMID 23097496]; P4HB (BioGRID) [PMID 35831314]; PACSIN2 (BioGRID) [PMID 22863883]; PAPOLA (BioGRID) [PMID 35831314]; PAPSS2 (BioGRID) [PMID 35831314]; PDIA3 (BioGRID) [PMID 35831314]; PDIA4 (BioGRID) [PMID 34079125]; PDLIM7 (BioGRID) [PMID 35831314]; PLEKHA4 (BioGRID) [PMID 31091453]; PLOD1 (IntAct/BioGRID) [PMID 28514442, 33961781]; PLOD3 (BioGRID) [PMID 33961781]; PPIB (IntAct/BioGRID) [PMID 30021884]; PPP2R5D (BioGRID) [PMID 35831314]; PRKN (BioGRID) [PMID 35509820]; PRMT3 (BioGRID) [PMID 22863883]; PSAP (BioGRID) [PMID 35831314]; PTPN12 (BioGRID) [PMID 22863883]; PYGB (BioGRID) [PMID 35831314]; PYGL (BioGRID) [PMID 35831314]; RAB14 (BioGRID) [PMID 35831314]; RAC1 (BioGRID) [PMID 31871319]; RAF1 (BioGRID) [PMID 36244648]; RANBP3 (BioGRID) [PMID 22863883]; RBMX (BioGRID) [PMID 35831314]; RECQL4 (BioGRID) [PMID 29229926].
PLOD2 interacts with RHOA (BioGRID) [PMID 31871319]; RHOJ (BioGRID) [PMID 31871319]; RNF123 (BioGRID) [PMID 22863883]; RNF213 (IntAct/BioGRID) [PMID 30833792]; RPL24 (BioGRID) [PMID 22863883]; RUVBL2 (IntAct/BioGRID) [PMID 17353931, 35271311]; SAMHD1 (BioGRID) [PMID 22863883]; SAR1B (BioGRID) [PMID 35271311]; SEC23A (BioGRID) [PMID 22863883]; SEC61B (BioGRID) [PMID 34079125]; SET (BioGRID) [PMID 22863883]; SF1 (BioGRID) [PMID 22863883]; SH3KBP1 (BioGRID) [PMID 35831314]; SIRT6 (BioGRID) [PMID 34244565]; SNX27 (BioGRID) [PMID 34315543]; SPRTN (BioGRID) [PMID 33567341]; SUPT5H (BioGRID) [PMID 22863883]; SWAP70 (BioGRID) [PMID 22863883]; SYNE3 (BioGRID) [PMID 34079125]; TCTN1 (IntAct/BioGRID) [PMID 26638075]; TERF1 (BioGRID) [PMID 20811636]; TERF2 (BioGRID) [PMID 20811636]; TGOLN2 (BioGRID) [PMID 35696571]; TLN1 (BioGRID) [PMID 35831314]; TMEM106B (BioGRID) [PMID 33545068].
PLOD2 interacts with TMPO (BioGRID) [PMID 35831314]; TNFSF13B (IntAct/BioGRID) [PMID 30833792]; TPP2 (BioGRID) [PMID 22863883]; TPR (BioGRID) [PMID 35831314]; TRIM67 (BioGRID) [PMID 36215168]; TXLNA (BioGRID) [PMID 35831314]; TXNDC5 (BioGRID) [PMID 35831314]; UBA1 (BioGRID) [PMID 35831314]; UBL4A (BioGRID) [PMID 23246001]; UGP2 (BioGRID) [PMID 22863883]; USP15 (BioGRID) [PMID 22863883]; VAPA (BioGRID) [PMID 34079125]; VASN (BioGRID) [PMID 22863883]; VHL (BioGRID) [PMID 21942715]; XPO1 (BioGRID) [PMID 35831314]; XPO7 (BioGRID) [PMID 22863883]; XRCC6 (BioGRID) [PMID 22863883]; YAP1 (BioGRID) [PMID 25796446]; ZRANB1 (BioGRID) [PMID 35944360].
PLOD2 is in a complex with FKBP10 (CORUM) [PMID 28378777].